Organism: Homo sapiens
Source: Harmonizome dataset COMPARTMENTS Curated Protein Localization Evidence Scores
Set type: cellular component
Association: protein-cellular component associations by integrating evidence from manual literature curation
Measurement: association by literature curation

Genes (1):
- ATP12A (ATPase H+/K+ transporting non-gastric alpha2 subunit)

Gene list: hydrogen:potassium-exchanging atpase complex
A protein complex that possesses hydrogen:potassium-exchanging ATPase activity; characterized in animal cells, where it maintains ionic gradients of K+ at the expense of ATP hydrolysis; The complex contains two obligatory subunits, the catalytic alpha subunit and a glycosylated beta subunit; two additional subunits, gamma and channel-inducing factor (CHIF), may also be present. (Gene Ontology, GO_0005889)
